# muscle cell development (GO:0055001)

Organism: Drosophila melanogaster
Source: FlyEnrichr library GO Biological Process GeneRIF Predicted zscore
Set type: genes predicted for the term from their co-expression with genes already linked to it

Genes (86):
- 2mit (2mit)
- 5-HT1A (5-hydroxytryptamine (serotonin) receptor 1A)
- 5-HT2B (5-hydroxytryptamine (serotonin) receptor 2B)
- Ace (Acetylcholine esterase)
- Actbeta (Activin-beta)
- AGO1 (Argonaute-1)
- Alk (Anaplastic lymphoma kinase)
- alphaSnap (alpha Soluble NSF attachment protein)
- aPKC (atypical protein kinase C)
- Aplip1 (APPL-interacting protein 1)
- Appl (beta amyloid protein precursor-like)
- AstC-R2 (Allatostatin C receptor 2)
- CaMKII (Calcium/calmodulin-dependent protein kinase II)
- CASK (CASK)
- chn (charlatan)
- cmpy (crimpy)
- comm (commissureless)
- Csp (Cysteine string protein)
- ctp (cut up)
- dlg1 (discs large 1)
- Dlip3 (Dorsal interacting protein 3)
- drl (derailed)
- eIF4EHP (eukaryotic translation initiation factor 4E homologous protein)
- elav (embryonic lethal abnormal vision)
- Eph (Eph receptor tyrosine kinase)
- Ephrin (ephrin)
- fred (friend of echinoid)
- fwe (flower)
- fz (frizzled)
- Galphao (G protein alpha subunit o)
- Gfrl (Glial cell line-derived neurotrophic family receptor-like)
- gogo (golden goal)
- Hr3 (Hormone receptor 3)
- Hs3st-A (Heparan sulfate 3-O sulfotransferase-A)
- Hs3st-B (Heparan sulfate 3-O sulfotransferase-B)
- jeb (jelly belly)
- kn (knot)
- Lar (Leukocyte-antigen-related-like)
- Lis-1 (Lissencephaly-1)
- lov (jim lovell)
- mei-P26 (meiotic P26)
- Met (Methoprene-tolerant)
- mGluR (metabotropic Glutamate Receptor)
- miple1 (midkine and pleiotrophin 1)
- Nep3 (Neprilysin 3)
- Nlg2 (Neuroligin 2)
- Nlg3 (Neuroligin 3)
- nmo (nemo)
- Nrx-1 (Neurexin 1)
- nSyb (neuronal Synaptobrevin)
- nwk (nervous wreck)
- Oamb (Octopamine receptor in mushroom bodies)
- Octalpha2R (alpha2-adrenergic-like octopamine receptor)
- Pc (Polycomb)
- Pka-C1 (Protein kinase, cAMP-dependent, catalytic subunit 1)
- Rab3 (Rab3)
- RabX4 (RabX4)
- Rbfox1 (RNA-binding Fox protein 1)
- rg (rugose)
- RhoGAPp190 (Rho GTPase activating protein p190)
- robo3 (roundabout 3)
- S6kII (Ribosomal protein S6 kinase II)
- Schip1 (Schwannomin interacting protein 1)
- Sdc (Syndecan)
- Sema1a (Semaphorin 1a)
- Sema2b (Semaphorin 2b)
- Shal (Shaker cognate l)
- side (sidestep)
- skl (sickle)
- Snap25 (Synaptosomal-associated protein 25kDa)
- sns (sticks and stones)
- SoxN (SoxNeuro)
- Sxl (Sex lethal)
- Syt1 (Synaptotagmin 1)
- Syt4 (Synaptotagmin 4)
- Tace (tace)
- TBPH (TAR DNA-binding protein-43 homolog)
- Ten-a (Tenascin accessory)
- ths (thisbe)
- TkR86C (Tachykinin-like receptor at 86C)
- Toll-6 (Toll-6)
- tow (target of wingless)
- toy (twin of eyeless)
- trn (tartan)
- unc-13 (unc-13)
- Zyx (Zyxin)
